Organism: Homo sapiens
Source: MSigDB 2026.2.Hs, GO biological process

Members (6):
CASQ2, GJA5, RYR2, SCN1B, SCN5A, TRPM4

Gene list: GOBP_PURKINJE_MYOCYTE_TO_VENTRICULAR_CARDIAC_MUSCLE_CELL_SIGNALING
Purkinje myocyte to ventricular cardiac muscle cell signaling
Exact source: GO:0086029
